Organism: Homo sapiens
Source: Enrichr library Orphanet Augmented 2021
Set type: genes associated with a disease
Resource: http://www.orphadata.org/

Genes (101):
- AFF4 (ALF transcription elongation factor 4)
- ALMS1 (ALMS1 centrosome and basal body associated protein)
- ANKRD17 (ankyrin repeat domain 17)
- ARFGEF1 (ARF guanine nucleotide exchange factor 1)
- ARID2 (AT-rich interaction domain 2)
- ARIH1 (ariadne RBR E3 ubiquitin protein ligase 1)
- ASH1L (ASH1 like histone lysine methyltransferase)
- ASXL2 (ASXL transcriptional regulator 2)
- ATAD2B (ATPase family AAA domain containing 2B)
- ATG2B (autophagy related 2B)
- ATXN7 (ataxin 7)
- BIRC6 (baculoviral IAP repeat containing 6)
- BLTP1 (bridge-like lipid transfer protein family member 1)
- BOD1L1 (biorientation of chromosomes in cell division 1 like 1)
- BPTF (bromodomain PHD finger transcription factor)
- BRAF (B-Raf proto-oncogene, serine/threonine kinase)
- BRD10 (bromodomain containing 10)
- BRWD1 (bromodomain and WD repeat domain containing 1)
- BRWD3 (bromodomain and WD repeat domain containing 3)
- CDK13 (cyclin dependent kinase 13)
- CEP192 (centrosomal protein 192)
- CEP350 (centrosomal protein 350)
- CHD2 (chromodomain helicase DNA binding protein 2)
- CHD6 (chromodomain helicase DNA binding protein 6)
- CREBBP (CREB binding lysine acetyltransferase)
- DDX6 (DEAD-box helicase 6)
- DICER1 (dicer 1, ribonuclease III)
- DMXL1 (Dmx like 1)
- DYRK1A (dual specificity tyrosine phosphorylation regulated kinase 1A)
- EP300 (EP300 lysine acetyltransferase)
- EPC2 (enhancer of polycomb 2)
- EPG5 (ectopic P-granules 5 autophagy tethering factor)
- ERBIN (erbb2 interacting protein)
- FRYL (FRY like transcription coactivator)
- GPATCH2L (G-patch domain containing 2 like)
- HAPSTR1 (HUWE1 associated protein modifying stress responses)
- HEATR5B (HEAT repeat containing 5B)
- HECTD4 (HECT domain E3 ubiquitin protein ligase 4)
- HELZ (helicase with zinc finger)
- HERC1 (HECT and RLD domain containing E3 ubiquitin protein ligase family member 1)
- HIPK1 (homeodomain interacting protein kinase 1)
- HIPK3 (homeodomain interacting protein kinase 3)
- INO80D (INO80 complex subunit D)
- JMJD1C (jumonji domain containing 1C)
- KANSL1 (KAT8 regulatory NSL complex subunit 1)
- KAT6A (lysine acetyltransferase 6A)
- KDM5A (lysine demethylase 5A)
- KMT2A (lysine methyltransferase 2A)
- KMT2C (lysine methyltransferase 2C)
- LCOR (ligand dependent nuclear receptor corepressor)
- MED13 (mediator complex subunit 13)
- MED13L (mediator complex subunit 13L)
- MON2 (MON2 regulator of endosome-to-Golgi trafficking)
- MYCBP2 (MYC binding protein 2)
- MYO9A (myosin IXA)
- NBPF10 (NBPF member 10)
- NIPBL (NIPBL cohesin loading factor)
- NR2C2 (nuclear receptor subfamily 2 group C member 2)
- NUFIP2 (nuclear FMR1 interacting protein 2)
- PCF11 (PCF11 cleavage and polyadenylation factor subunit)
- PHC3 (polyhomeotic homolog 3)
- PHF3 (PHD finger protein 3)
- PIKFYVE (phosphoinositide kinase, FYVE-type zinc finger containing)
- RC3H1 (ring finger and CCCH-type domains 1)
- REV3L (REV3 like, DNA directed polymerase zeta catalytic subunit)
- RICTOR (RPTOR independent companion of MTOR complex 2)
- RNF169 (ring finger protein 169)
- SCAF11 (SR-related CTD associated factor 11)
- SCAF8 (SR-related CTD associated factor 8)
- SENP6 (SUMO specific peptidase 6)
- SETD2 (SET domain containing 2, histone lysine methyltransferase)
- SETX (senataxin)
- SMG1 (SMG1 nonsense mediated mRNA decay associated PI3K related kinase)
- SMG1P1 (SMG1 pseudogene 1)
- SPEN (spen family transcriptional repressor)
- SPG11 (SPG11 vesicle trafficking associated, spatacsin)
- STRN (striatin)
- TAF1 (TATA-box binding protein associated factor 1)
- TAOK1 (TAO kinase 1)
- TRIM33 (tripartite motif containing 33)
- TRIP12 (thyroid hormone receptor interactor 12)
- UBN2 (ubinuclein 2)
- UBR2 (ubiquitin protein ligase E3 component n-recognin 2)
- UBR4 (ubiquitin protein ligase E3 component n-recognin 4)
- UBR5 (ubiquitin protein ligase E3 component n-recognin 5)
- USF3 (upstream transcription factor family member 3)
- USP24 (ubiquitin specific peptidase 24)
- USP34 (ubiquitin specific peptidase 34)
- VPS13B (vacuolar protein sorting 13 homolog B)
- VPS13C (vacuolar protein sorting 13 homolog C)
- VPS13D (vacuolar protein sorting 13 homolog D)
- WDR26 (WD repeat domain 26)
- WNK1 (WNK lysine deficient protein kinase 1)
- XRN1 (5'-3' exoribonuclease 1)
- ZBED6 (zinc finger BED-type containing 6)
- ZBTB37 (zinc finger and BTB domain containing 37)
- ZC3H11A (zinc finger CCCH-type containing 11A)
- ZFC3H1 (zinc finger C3H1-type containing)
- ZNF236 (zinc finger protein 236)
- ZNF407 (zinc finger protein 407)
- ZZEF1 (zinc finger ZZ-type and EF-hand domain containing 1)

Gene set: Developmental delay-facial dysmorphism syndrome due to MED13L deficiency ORPHA:369891
